Disease: autosomal dominant nonsyndromic deafness 83
Species: Mus musculus
Database: Alliance of Genome Resources disease annotations
Description: An autosomal dominant nonsyndromic deafness that has material basis in heterozygous mutation in the MAP1B gene on chromosome 5q13.
Identifier: DOID:0070609
Synonyms: DEAFNESS, AUTOSOMAL DOMINANT 83; DFNA83; HEARING LOSS, AUTOSOMAL DOMINANT 83
Parent terms: is a autosomal dominant nonsyndromic deafness
Evidence codes: IEA electronic annotation; TAS traceable author statement

Associated genes (1):
- Map1b (microtubule-associated protein 1B): implicated, TAS (Map1b<em1Mgx>) PMID:33268592 | implicated via orthology, IEA based on MAP1B (Hsa)
